Relations of Homo sapiens C11orf52 in MSigDB transcription factor motif sets, through Pathway Commons

C11orf52 has its expression controlled by HNF4A; NHLH1; REPIN1; TCF3; ZHX2.